Gene list: Tamoxifen metabolism
Species: Homo sapiens
Database: Harmonizome dataset WikiPathways Pathways 2024
Link: https://www.wikipathways.org/pathways/WP691.html
Set type: pathway
Association: protein-pathway associations from curated pathways
Measurement: association by literature curation

Genes (21):
CYP1A1, CYP1A2, CYP1B1, CYP2A6, CYP2C19, CYP2C8, CYP2C9, CYP2D6, CYP2E1, CYP3A4, CYP3A5, FMO1, FMO3, SULT1A1, SULT1E1, SULT2A1, UGT1A10, UGT1A4, UGT1A8, UGT2B15, UGT2B7
